Relations of Homo sapiens LRRC37B in curated interaction databases, through Pathway Commons

LRRC37B interacts with CFTR (IntAct) [PMID 35156780]; ELAVL1 (BioGRID) [PMID 19322201]; HLA-F (BioGRID) [PMID 33961781]; MAN2A2 (BioGRID) [PMID 33961781]; METAP2 (BioGRID) [PMID 33961781]; NEK4 (IntAct/BioGRID) [PMID 25798074]; VIRMA (BioGRID) [PMID 29507755].